KOW
Homo sapiens, Harmonizome dataset InterPro Predicted Protein Domain Annotations

Link: https://www.ebi.ac.uk/interpro/entry/IPR005824
Set type: protein domain
Association: protein-protein domain associations by sequence similarity to domain signatures
Measurement: association by computational motif search

Genes (9):
GPKOW, MRPL24, RPL26, RPL26L1, RPL27, RPS4X, RPS4Y1, RPS4Y2, SUPT5H
